GO term: response to ionizing radiation
Species: Danio rerio
Database: Gene Ontology annotations
Description: Any process that results in a change in state or activity of a cell or an organism (in terms of movement, secretion, enzyme production, gene expression, etc.) as a result of a ionizing radiation stimulus. Ionizing radiation is radiation with sufficient energy to remove electrons from atoms and may arise from spontaneous decay of unstable isotopes, resulting in alpha and beta particles and gamma rays. Ionizing radiation also includes X-rays.
Identifier: GO:0010212
Synonyms: response to ionising radiation; response to ionizing radiation stimulus
Parent terms: is a response to radiation
Child terms with annotated genes: response to X-ray (4); response to gamma radiation (3); cellular response to ionizing radiation (6)
Aspect: biological process
Evidence codes: IBA biological aspect of ancestor; IEA electronic annotation; IMP mutant phenotype; ISS sequence or structural similarity

Genes annotated directly (9):
- atm (ATM serine/threonine kinase): involved in, IEA
- mta1 (metastasis associated 1): involved in, IBA
- nabp1a (nucleic acid binding protein 1a): involved in, ISS; IBA
- nabp2 (nucleic acid binding protein 2): involved in, IBA
- rnf168 (ring finger protein 168): involved in, ISS; IEA
- rnf8 (ring finger protein 8, E3 ubiquitin protein ligase): involved in, ISS; IEA
- ticrr (TopBP1-interacting, checkpoint, and replication regulator): acts upstream of or within, IMP PMID:20080954 | involved in, IMP PMID:20080954; IEA
- xrcc5 (X-ray repair complementing 5): acts upstream of or within, IMP PMID:15914672; IMP PMID:17638406; IMP PMID:23092554
- xrcc6 (X-ray repair cross complementing 6): acts upstream of or within, IMP PMID:17630212

Genes annotated directly: involved in, ISS (7):
abraxas1, babam1, babam2, brat1, inip, ints3, mrnip

Further genes annotated to more specific terms (9):
- si:dkey-74k8.3 (si:dkey-74k8.3)
- cdkn1a (cyclin dependent kinase inhibitor 1A)
- badb (BCL2 associated agonist of cell death b)
- mdm2 (MDM2 proto-oncogene)
- rad9a (RAD9 checkpoint clamp component A)
- tmem109 (transmembrane protein 109)
- rhno1 (RAD9-HUS1-RAD1 interacting nuclear orphan 1)
- xrcc4 (X-ray repair complementing 4)
- tp53 (tumor protein p53)
